# GTEx AdrenalGland 20-29 vs 40-49

Organism: Homo sapiens
Source: Enrichr library GTEx Aging Signatures 2021
Set type: genes differentially expressed between older and younger samples
Resource: https://gtexportal.org/

Up-regulated or higher (250):
ABCB5, ABRA, ACRV1, ACTL7B, ADAM29, ADAMDEC1, ADCYAP1, ADGRE1, ADH4, AGR2, AHSG, AKAP4, AMBP, ANKRD1, ANKRD20A11P, ANOS1, AP1M2, APOA2, APOA4, APOBEC3H, APOC3, APOH, ARFGEF3, ARHGAP36, ARRDC5,
ATP6V0A4, BHLHE22, BTNL3, C10orf55, C16orf82, C1orf87, C22orf42, C9, CADPS, CAPN9, CARTPT, CBY2, CCL13, CCL4L2, CD3D, CD80, CDH8, CELF3, CERS1, CFAP46, CHGA, CHRNA7, CICP27, COL22A1, CRABP1,
CRYBA2, CYP2B6, CYP2J2, CYP4F29P, DCAF12L2, DMRTA1, DMRTC2, DNAH2, DNAJC5B, DRD2, DRGX, DTHD1, DUX4L9, EGR4, ELAVL4, EN1, ENTREP2, FABP1, FAM177B, FAM238A, FAM3B, FAM41C, FASLG, FCGR3A, FCRL3,
FGA, FGB, FGFBP2, FGL1, FRMPD4, FUT6, GALNT9, GALR1, GDA, GLB1L3, GLDN, GLRA3, GOLGA8IP, GOLGA8K, GPR141, GREB1L, GSG1, GSTA6P, GSTM1, GZMA, GZMK, HBD, HPN, HTR1B, HTR1F,
IL1A, IL36RN, ITGB6, JAKMIP1, KCNJ1, KIF2B, KIRREL2, KLK3, KLRC1, KNG1, KRT15, KRT4, KRT81, KRTAP1-5, LBP, LIF-AS2, LINC00485, LINC00698, LINC00917, LINC00943, LINC01166, LINC01198, LINC01284, LINC01291, LINC01342,
LINC01443, LINC01508, LINC01664, LINC01736, LINC02015, LMNTD1, LOC100422287, LOC101926934, LOC101928228, LOC101929227, LOC105370969, LOC105378231, LPAR3, LRRC26, LRRIQ1, LRRTM3, MAEL, MALT1-AS1, MAPRE3-AS1, MIR133A1HG, MIR137HG, MIR7-3HG, MMD2, MORC1, MRAP2,
MRPL23-AS1, MSMB, MTCO1P15, MTCO1P40, MTND1P23, MTND4P24, MUC13, MUC21, MUC4, MYH13, NGB, NPAS4, NPY, NUGGC, ODF1, OR1H1P, OR4F5, PAX6, PCDHA2, PENK, PHGR1, PHOX2B, PKHD1, PLEKHS1, PNMT,
PPFIA2, PPP1R17, PRM1, PRODH, PRR30, PSCA, PTCHD4, PURPL, RAB27B, RBAKDN, REG3G, RIMKLA, RN7SL648P, RNASE2, RPL7AP14, RPL7AP35, RPS13P1, RPS2P15, SAA2, SAGE1, SCAT8, SCG2, SCIN, SCML4, SEMA3E,
SEZ6L, SH2D1A, SIGLEC8, SLC17A8, SLC18A2, SLC24A2, SLC26A3, SLC28A3, SLC2A5, SLC30A8, SLC5A1, SLC6A19, SMCP, SNAP25-AS1, SNX31, SORCS1, SPAG6, SPATA22, SPINK6, SPP1, SPRR1B, SPRR2E, SST, SSTR3, ST18,
STYK1, SV2C, SYCE1, SYCP1, TAC3, TAF5LP1, TAS2R42, TBC1D3D, TECRL, TGFBR3L, TH, TMEM196, TMPRSS11E, TRPC3, TTLL10-AS1, TTLL2, TYRP1, UBASH3A, UNC5A, VGF, XCL2, XDH, ZFP57, ZNF831, ZPLD1

Down-regulated or lower (250):
FCER1A, RPSAP53, XKR3, LHX9, SFTPA2, S100G, TNS1-AS1, MS4A3, NCOA7-AS1, CRIPTO, PPIAP84, ZNF98, RNU6ATAC24P, FLJ16779, SRGAP3-AS4, LINC01558, PRH2, GCM1, SSMEM1, OR13J1, GRM4, TMEM132E, DEFA4, PCYT1B, ADIPOQ,
RN7SL634P, LINC01068, H2BC7, MTCO1P39, TENM2, MMP23A, LINC00994, NDNF, VDAC1P13, LOC101928372, SLC28A2-AS1, GRM3, TBX1, FKBP9P1, CCL21, WNT2, COL15A1, SFRP2, ERFE, CACNG1, GML, MS4A15, OIT3, RXFP3, SNORA16B,
ETV4, SLC25A41, RPL7AP9, GVINP2, ALDH1A2, TMSB15A, LINC02181, SNORD14E, SMTNL2, LNX1-AS1, B3GNTL1P1, SOWAHB, SLC6A20, LINC00244, OLIG1, FABP5P3, LINC01780, KCNA1, OLIG2, NPSR1-AS1, SLITRK6, RNU6ATAC16P, ZNF648, RPL15P20, ADAMTS12,
PIK3C2G, COP1-DT, ELSPBP1, CYTH1P1, CYP26A1, SLC13A5, CHRNA6, ADRA1D, SLC28A2, CHRNG, ACTR1AP1, FABP4, CASP16P, MAG, LOC100129878, CAPN6, H3P31, TEDDM1, LOC100422204, CACNA2D1-AS1, RPL24P6, TMEM246-AS1, LGALS2, RNASE13, SCN4B,
MAP3K2-DT, GIMAP3P, LINC02891, CTSG, LOC100129734, SLC35F3, LINC00707, LINC02368, WBP11P1, RPL17P27, LINC02068, H2BC10, PPBP, H4C11, NELL1, CALN1, CNR2, TRIM31-AS1, PKD1P5, MYLK2, LOC100128317, AGTR2, LOC100420803, ZYG11A, RPL23AP15,
SFRP4, OR52N2, MTND2P12, WHSC1L2P, RNU6-1189P, SYNPO2L, RN7SL738P, LINC00602, RNF113B, FNDC7, SEMA7A, LINC01992, WT1-AS, ESPNL, KRT18P22, LOC105375115, TAS2R63P, CASR, USP6NL-AS1, LINC01133, IGF2BP1, CIMAP2, RN7SL552P, GSTT3P, HSD3B2,
ART1, FAM138B, PLD5, PAEP, IZUMO1R, PRKCG, LMX1B, RHD, TAS2R64P, EQTN, LOC101929076, PKD1P2, RNU4-2, KIF12, RPL21P83, RPSAP13, NTF4, IFT74-AS1, LINC01790, RERG-AS1, SLC9C1, HSD3B1, SNORA14A, FEZF1-AS1, MIR325HG,
LENEP, STX18P1, MXRA5Y, STAB2, STAC2, IL6-AS1, SLC22A31, PRR18, RPL7P16, MFAP5, OR51E1, AQP2, ATP4A, KLK1, PKNOX2, SPATC1L, LOC105374312, CIDEA, NFIA-AS2, LOC441179, MYL2, CFAP161, DMRT2, HCRT, PADI4,
WIF1, ARHGEF9-IT1, OTOP2, PCOLCE2, LTO1P1, SLC7A10, EVX1-AS, RGS8, TNN, CYP11B2, LINC01213, RPL7AP4, LINC00857, STEAP2-AS1, LOC100130370, GRAMD4P8, ENPEP, CDX4, LRRC2, CLDN14, ATP6V0D2, DRD5, SYT8, TOX3, LUZP2,
RPL7AP63, PEG10, RNU6-26P, VCAN, NR0B2, CPLX4, CAV3, EVX1, OSBPL6, ERI3-IT1, SPMIP5, DLX3, LINC00163, GALNT5, CHRNA4, ANKRD30B, HMX3, RUMY3, DCAF13P1, LINC00222, SALRNA2, RPL19P17, WFDC3, LOC102724701, FTLP12
